Apparent mineralocorticoid excess
Homo sapiens, Enrichr library Rare Diseases GeneRIF ARCHS4 Predictions

Set type: genes associated with a disease
Resource: https://www.ncbi.nlm.nih.gov/gene/about-generif

Genes (200):
ABCC8, ACADS, ACE, ACE2, ACOX1, ACSL5, ADAMDEC1, ADCYAP1, ADH1C, AKR7A3, ALDOB, AMN, ANPEP, AOC1, APOBEC1, AQP8, ATP1A1, ATP8B1, B3GALT5, B3GNT3, BAIAP2L2, BHMT, BTNL3, BTNL8, C11orf86,
C1orf115, C3orf36, CA4, CA7, CAPN5, CASR, CCL15-CCL14, CDC42EP5, CDH16, CDH17, CDHR2, CDHR5, CDX1, CDX2, CEACAM1, CEACAM5, CES2, CES3, CGN, CHP2, CLCA1, CLCA4, CLCNKA, CLCNKB, CLDN7,
CLRN3, CPO, CREB3L3, CUBN, CYP2J2, CYP4F12, CYP4F2, CYS1, DEFA5, DEFA6, DGAT1, DHCR24, DHRS11, DMBT1, DPEP1, EGF, ENPEP, ENTPD5, ENTPD8, EPB41L4B, EPCAM, EPS8L3, ERO1B, ESRRA, FABP1,
FABP2, FAM3B, FAM3D, FCGBP, FUT3, FXYD2, G6PC2, GBA3, GCNT3, GGT6, GNA11, GPA33, GPR15LG, GPT, GUCA2A, GUCA2B, GUCY2C, HADH, HHLA2, HNF4A, IGHA2, INS-IGF2, ISX, ITLN1, KCNJ1,
KHK, KIF13B, KRT20, LGALS4, LYPD8, MALL, MAOA, MEP1A, MEP1B, MISP, MLXIPL, MOGAT2, MRO, MS4A12, MST1L, MTMR11, MUC13, MUC3A, MYH14, MYO15B, MYO1A, MYO1D, MYO5B, MYO7B, NAT2,
NAT8, NEURL1B, NHERF4, NR1H4, NR1I2, NXPE1, NXPE4, OLFM4, PBLD, PCK1, PFKFB2, PHGR1, PIGR, PKHD1, PLA2G2A, PLEKHG6, PLS1, POF1B, PPP1R14D, PRAP1, PRR15, PRR15L, PRSS8, PTPRH, RETNLB,
SDCBP2, SEC16B, SELENOP, SI, SLC10A2, SLC12A1, SLC13A2, SLC17A4, SLC22A12, SLC22A6, SLC22A8, SLC23A1, SLC26A2, SLC26A3, SLC34A1, SLC39A5, SLC3A1, SLC46A3, SLC51B, SLC5A1, SLC5A12, SLC6A19, SLC7A9, SLC9A3, ST14,
ST6GALNAC1, SUCLG2, TFCP2L1, TFF3, TINAG, TJP3, TMED6, TMEM176A, TMEM238L, TMEM37, TMEM54, TMEM72, TMIGD1, TRIM31, TSPAN8, TUBAL3, UGT2B17, UGT2B7, UMOD, USH1C, VIL1, VILL, VIPR1, XPNPEP2, ZG16
